GO term: phosphatidylinositol-3,5-bisphosphate 5-phosphatase activity
Species: Danio rerio
Database: Gene Ontology annotations
Description: Catalysis of the reaction: a 1,2-diacyl-sn-glycero-3-phospho-(1D-myo-inositol-3,5-bisphosphate) + H2O = a 1,2-diacyl-sn-glycero-3-phospho-(1D-myo-inositol-3-phosphate) + phosphate.
Identifier: GO:0043813
Synonyms: phosphatidylinositol 3,5-bisphosphate 5-phosphatase activity
Parent terms: is a phosphatidylinositol phosphate 5-phosphatase activity; is a phosphatidylinositol-3,5-bisphosphate phosphatase activity
Aspect: molecular function
Evidence codes: IEA electronic annotation

Genes annotated directly (1):
- fig4a (FIG4 phosphoinositide 5-phosphatase a): enables, IEA
